Relations of Homo sapiens SLC25A33 in curated interaction databases, through Pathway Commons

SLC25A33 interacts with APLNR (BioGRID) [PMID 33961781]; ATAD3A (IntAct) [PMID 22453275]; ATP2A3 (BioGRID) [PMID 33961781]; CCNJL (BioGRID) [PMID 33961781]; CD3D (BioGRID) [PMID 33961781]; CD79A (BioGRID) [PMID 33961781]; CRELD1 (BioGRID) [PMID 33961781]; GLMP (IntAct/BioGRID) [PMID 28514442, 33961781]; HLA-DPA1 (BioGRID) [PMID 33961781]; HLA-DRA (BioGRID) [PMID 33961781]; HSPD1 (BioGRID) [PMID 26344197]; IL13RA2 (BioGRID) [PMID 33961781]; ISLR (BioGRID) [PMID 33961781]; ITFG1 (BioGRID) [PMID 25437307]; KLK1 (BioGRID) [PMID 33961781]; MGARP (BioGRID) [PMID 33961781]; NCEH1 (BioGRID) [PMID 33961781]; NPTN (BioGRID) [PMID 33961781]; SGCA (BioGRID) [PMID 33961781]; SLC18A2 (BioGRID) [PMID 33961781]; SLC1A1 (BioGRID) [PMID 33961781]; SLC2A1 (BioGRID) [PMID 33961781]; SPRTN (BioGRID) [PMID 33567341]; TMEM150A (BioGRID) [PMID 33961781]; YAE1 (IntAct/BioGRID) [PMID 21900206].
SLC25A33 interacts with ZRANB1 (BioGRID) [PMID 35944360].